Organism: Homo sapiens
Source: Probes & Drugs

Targets (4):
- CCNA2 (cyclin A2): biochemical pActivity 4.56
- CCNB1 (cyclin B1): biochemical pActivity 4.04
- CDK1 (cyclin dependent kinase 1): biochemical pActivity 4.04
- CDK2 (cyclin dependent kinase 2): biochemical pActivity 4.56

Compound: PD004607
